microRNA set: EGF/EGFR Signaling Pathway
Species: Homo sapiens
Database: miEAA, miRPathDB WikiPathways mature

microRNAs (133):
hsa-miR-145-5p, hsa-miR-132-3p, hsa-miR-486-5p, hsa-miR-543, hsa-miR-141-3p, hsa-miR-6846-3p, hsa-miR-585-3p, hsa-miR-20a-5p, hsa-miR-429, hsa-miR-181c-5p, hsa-miR-33b-5p, hsa-miR-125b-5p, hsa-miR-6854-3p, hsa-miR-7973, hsa-miR-188-5p, hsa-miR-101-3p, hsa-miR-378a-3p, hsa-miR-365a-3p, hsa-miR-106b-3p, hsa-miR-223-3p, hsa-miR-199a-5p, hsa-miR-451a, hsa-miR-133b, hsa-miR-126-3p, hsa-miR-519d-3p,
hsa-miR-5089-3p, hsa-miR-142-5p, hsa-miR-31-3p, hsa-miR-448, hsa-miR-6503-5p, hsa-miR-5000-5p, hsa-miR-499a-3p, hsa-miR-214-3p, hsa-miR-181d-5p, hsa-miR-17-5p, hsa-miR-574-3p, hsa-miR-33a-5p, hsa-miR-184, hsa-miR-20b-5p, hsa-miR-1914-5p, hsa-miR-1908-5p, hsa-miR-196b-5p, hsa-miR-4643, hsa-miR-892b, hsa-miR-128-3p, hsa-miR-300, hsa-miR-30a-5p, hsa-miR-124-3p, hsa-miR-6165, hsa-miR-6784-5p,
hsa-miR-497-5p, hsa-miR-1268a, hsa-miR-181a-5p, hsa-miR-16-1-3p, hsa-miR-153-3p, hsa-miR-371b-3p, hsa-miR-4670-5p, hsa-miR-27a-5p, hsa-miR-1183, hsa-miR-148a-3p, hsa-miR-15a-3p, hsa-miR-6813-5p, hsa-miR-6859-3p, hsa-miR-29b-3p, hsa-miR-30c-5p, hsa-miR-9-3p, hsa-miR-330-3p, hsa-miR-193a-3p, hsa-miR-4720-3p, hsa-miR-27a-3p, hsa-miR-6085, hsa-miR-6834-5p, hsa-miR-200a-3p, hsa-miR-205-5p, hsa-miR-206,
hsa-miR-4774-3p, hsa-miR-15b-5p, hsa-miR-6826-5p, hsa-miR-6743-3p, hsa-miR-143-3p, hsa-miR-4689, hsa-miR-494-3p, hsa-miR-376c-3p, hsa-miR-224-5p, hsa-miR-139-5p, hsa-miR-663a, hsa-miR-138-5p, hsa-miR-433-3p, hsa-miR-34a-5p, hsa-miR-155-5p, hsa-miR-203a-3p, hsa-miR-466, hsa-miR-19a-3p, hsa-miR-21-5p, hsa-miR-638, hsa-miR-106a-5p, hsa-miR-5588-5p, hsa-miR-4720-5p, hsa-miR-200b-3p, hsa-miR-99a-5p,
hsa-miR-4799-3p, hsa-miR-125a-5p, hsa-miR-29a-3p, hsa-miR-5590-3p, hsa-miR-181b-5p, hsa-miR-518c-3p, hsa-miR-182-5p, hsa-miR-654-3p, hsa-miR-196b-3p, hsa-miR-521, hsa-miR-200c-3p, hsa-miR-4315, hsa-miR-5692c, hsa-miR-584-5p, hsa-miR-221-3p, hsa-miR-1268b, hsa-miR-106b-5p, hsa-miR-18a-5p, hsa-miR-23b-3p, hsa-miR-4789-3p, hsa-miR-455-5p, hsa-miR-135a-5p, hsa-miR-4753-5p, hsa-miR-4999-5p, hsa-miR-744-5p,
hsa-miR-146a-5p, hsa-miR-4718, hsa-miR-23a-3p, hsa-miR-193b-3p, hsa-miR-4527, hsa-miR-5692b, hsa-miR-93-5p, hsa-miR-22-3p
